# ATP5G3

Organism: Homo sapiens
Source: miEAA, NPInter mature

microRNAs (103):
hsa-miR-889-3p, hsa-miR-363-5p, hsa-miR-3681-3p, hsa-miR-367-3p, hsa-miR-570-3p, hsa-miR-148b-3p, hsa-miR-452-3p, hsa-miR-3120-3p, hsa-miR-148a-3p, hsa-miR-493-3p, hsa-miR-424-5p, hsa-miR-143-3p, hsa-miR-561-3p, hsa-miR-551a, hsa-miR-875-3p, hsa-miR-495-3p, hsa-miR-216a-3p, hsa-miR-124-3p, hsa-miR-323b-3p, hsa-miR-3166, hsa-miR-505-3p, hsa-miR-181a-3p, hsa-miR-3065-3p, hsa-miR-30a-3p, hsa-miR-548c-3p,
hsa-miR-551b-3p, hsa-miR-103b, hsa-miR-30e-3p, hsa-miR-4309, hsa-miR-512-3p, hsa-miR-4328, hsa-miR-582-3p, hsa-miR-4274, hsa-miR-1289, hsa-miR-7-2-3p, hsa-miR-221-3p, hsa-miR-302d-3p, hsa-miR-192-3p, hsa-miR-93-3p, hsa-miR-1324, hsa-miR-769-3p, hsa-miR-92b-3p, hsa-miR-29b-2-5p, hsa-miR-183-3p, hsa-miR-29a-5p, hsa-miR-466, hsa-miR-758-3p, hsa-miR-660-5p, hsa-miR-30c-1-3p, hsa-miR-506-3p,
hsa-miR-103a-2-5p, hsa-miR-423-3p, hsa-miR-665, hsa-miR-203a-3p, hsa-miR-370-3p, hsa-miR-1257, hsa-miR-4311, hsa-miR-335-3p, hsa-miR-589-3p, hsa-miR-3198, hsa-miR-146b-3p, hsa-miR-4275, hsa-miR-128-3p, hsa-miR-182-3p, hsa-miR-371a-3p, hsa-miR-7-1-3p, hsa-miR-92a-1-5p, hsa-miR-30d-3p, hsa-miR-877-3p, hsa-miR-181c-3p, hsa-miR-892c-3p, hsa-miR-139-3p, hsa-miR-711, hsa-miR-30b-3p, hsa-miR-4676-3p,
hsa-miR-374b-3p, hsa-miR-27b-3p, hsa-miR-6893-3p, hsa-miR-200a-5p, hsa-miR-365a-3p, hsa-miR-545-3p, hsa-miR-27a-3p, hsa-miR-605-5p, hsa-miR-498-5p, hsa-miR-4770, hsa-miR-548v, hsa-miR-146a-3p, hsa-miR-3184-5p, hsa-miR-4294, hsa-miR-141-3p, hsa-miR-4301, hsa-miR-1915-3p, hsa-miR-25-3p, hsa-miR-569, hsa-miR-425-3p, hsa-miR-3128, hsa-miR-3133, hsa-miR-133b, hsa-miR-624-3p, hsa-miR-744-3p,
hsa-miR-2053, hsa-miR-302b-3p, hsa-miR-330-3p
